Hallucinations, Sensory
Homo sapiens, Enrichr library DisGeNET

Set type: genes associated with a disease
Resource: https://www.disgenet.org

Genes (54):
- P2RY11 (purinergic receptor P2Y11)
- ZNF365 (zinc finger protein 365)
- ECM1 (extracellular matrix protein 1)
- C9orf72 (C9orf72-SMCR8 complex subunit)
- JPH3 (junctophilin 3)
- MT-TS2 (mitochondrially encoded tRNA serine 2 (AGU/C))
- ALDH5A1 (aldehyde dehydrogenase 5 family member A1)
- BCS1L (BCS1 ubiquinol-cytochrome c reductase complex chaperone)
- TBP (TATA-box binding protein)
- PSEN2 (presenilin 2)
- TNFSF4 (TNF superfamily member 4)
- DISC2 (disrupted in schizophrenia 2)
- PSEN1 (presenilin 1)
- BCKDHB (branched chain keto acid dehydrogenase E1 subunit beta)
- ARSA (arylsulfatase A)
- ABCA7 (ATP binding cassette subfamily A member 7)
- HLA-DRB1 (major histocompatibility complex, class II, DR beta 1)
- SORL1 (sortilin related receptor 1)
- MT-TF (mitochondrially encoded tRNA phenylalanine)
- PRDM8 (PR/SET domain 8)
- DBT (dihydrolipoamide branched chain transacylase E2)
- HLA-DQB1 (major histocompatibility complex, class II, DQ beta 1)
- MT-CO2 (mitochondrially encoded cytochrome c oxidase II)
- SLC6A19 (solute carrier family 6 member 19)
- NDP (norrin cystine knot growth factor NDP)
- CTSH (cathepsin H)
- MT-TQ (mitochondrially encoded tRNA glutamine)
- SNCA (synuclein alpha)
- ATP13A2 (ATPase cation transporting 13A2)
- MT-CO1 (mitochondrially encoded cytochrome c oxidase I)
- MT-TS1 (mitochondrially encoded tRNA serine 1 (UCN))
- MT-ND4 (mitochondrially encoded NADH dehydrogenase 4)
- APP (amyloid beta precursor protein)
- TTC19 (tetratricopeptide repeat domain 19)
- MT-TL1 (mitochondrially encoded tRNA leucine 1 (UUA/G))
- CPOX (coproporphyrinogen oxidase)
- MT-TW (mitochondrially encoded tRNA tryptophan)
- TREM2 (triggering receptor expressed on myeloid cells 2)
- HSD17B10 (hydroxysteroid 17-beta dehydrogenase 10)
- BCKDHA (branched chain keto acid dehydrogenase E1 subunit alpha)
- TOMM40 (translocase of outer mitochondrial membrane 40)
- HOMER1 (homer scaffold protein 1)
- PPT1 (palmitoyl-protein thioesterase 1)
- HCRT (hypocretin neuropeptide precursor)
- MT-ND6 (mitochondrially encoded NADH dehydrogenase 6)
- MT-CO3 (mitochondrially encoded cytochrome c oxidase III)
- MOG (myelin oligodendrocyte glycoprotein)
- GRN (granulin precursor)
- DNAJC6 (DnaJ heat shock protein family (Hsp40) member C6)
- PRNP (prion protein (Kanno blood group))
- MT-TH (mitochondrially encoded tRNA histidine)
- MT-ND5 (mitochondrially encoded NADH dehydrogenase 5)
- MT-ND1 (mitochondrially encoded NADH dehydrogenase 1)
- CYP27A1 (cytochrome P450 family 27 subfamily A member 1)
